GO term: hyperosmotic response
Species: Xenopus tropicalis
Database: Gene Ontology annotations
Description: Any process that results in a change in state or activity of a cell or an organism (in terms of movement, secretion, enzyme production, gene expression, etc.) as a result of detection of, or exposure to, a hyperosmotic environment, i.e. an environment with a higher concentration of solutes than the organism or cell.
Identifier: GO:0006972
Synonyms: HOG response; hypertonic response; response to hypertonicity
Parent terms: is a response to osmotic stress
Child terms with annotated genes: cellular hyperosmotic response (2)
Aspect: biological process
Evidence codes: IBA biological aspect of ancestor

Genes annotated directly (1):
- aqp1 (aquaporin 1 (Colton blood group)): involved in, IBA

Further genes annotated to more specific terms (2):
stk39 oxsr1
